# interleukin-1, type I receptor binding

Organism: Mus musculus
Source: Gene Ontology annotations
Aspect: molecular function
Evidence codes: IEA electronic annotation; ISO sequence orthology

Binding to a Type I interleukin-1 receptor.

Genes annotated directly (2):
- Il1rn (interleukin 1 receptor antagonist): enables, IEA; ISO
- Tollip (toll interacting protein): enables, ISO; IEA

Identifier: GO:0005150
Parent terms: is a interleukin-1 receptor binding
